TAL1 (TAL bHLH transcription factor 1, erythroid differentiation factor) (part 8 of 10)
Homo sapiens, GTRD 20.06

Method: at least one ChIP-seq meta-cluster of the factor in the promoter, -1000 to +100 bp from the transcription start site

Bound genes, continued:
PCDHGA3, MEAF6, NRIP3, UBE3B, PRELID3A, HDAC3, MED4, LOC124900351, LINC01191, ENSG00000236030, AC084082.1, MED7, TNFSF10, MIS18A, MMACHC, ENSG00000217624, SMAGP, NR0B2, CCDC194, FMNL2, AC008406.3, GABRR1, HNF1A-AS1, RMDN1, ENSG00000214825,
RPLP0P2, EIF2A, AC079949.1, OXSR1, ENSG00000269998, BTG3, ALKBH2, MTMR12, LOC101927687, TMEM134, SLIRP, PELI1, NRBP2, ENSG00000246095, ITGBL1, KIF15, MIR4690, SLC9A7P1, RPL34P4, AC005014.2, PRPS1L1, GALNT16, AC055811.3, SHTN1, TPD52L1,
ATP5F1A, DNAI1, LINC02870, DZIP1, ACOT6, TGFB1, ENSG00000260352, ENSG00000230216, AC018878.1, MTERF1, CNIH1, MAN2A1, KMT2B, TNS3, REEP5, AC005304.2, CD247, AC139530.1, AC100778.3, USP54, SMPDL3B, C8A, ACP2, MT-TL2, MRPL22,
OPN4, P3H3, SLC7A10, VTI1A, RPL21P12, L3MBTL2, ZNF70, ENSG00000268784, ENSG00000280389, MAP3K3, AC006017.1, E2F4, MIB2, MTHFD2L, LGALS9C, ENSG00000240459, ENSG00000229241, AP1S1, ACADL, CHRM3-AS2, YJU2B, NDUFAF1, RNA5SP112, HEMK2, AC005845.1,
AC010907.2, ENSG00000233410, ENSG00000275634, MCTS2, LRRC34, IFT27, MRPL39, ENSG00000232457, BORCS8, CST5, FAM124B, AP1G1, CD99, RNU6-504P, DNTT, ENSG00000266885, ENSG00000279865, CEBPZ, C12orf43, TPO, NUS1, AL135924.2, OGFOD2, OTUD3, LMX1B-DT,
LINC02981, AQP4-AS1, CEP89, AC026691.1, CALR, OS9, LINC03235, AC005277.2, SAMD12, RN7SKP49, TPT1, ENSG00000239559, AL390866.1, ATP6V1C2, SCARB1, PDCD2, TONSL, CDC25A, FKBP14, LRRC27, SLC20A2, LDHD, RN7SL555P, CRAT, ENSG00000235785,
MELTF, ESCO2, LINC01914, MIR7155, ENSG00000258566, USP24, ENSG00000223734, MTERF2, LOC124900469, IGLV1-47, MIR4733HG, ELFN2, DECR1, MYO18A, BCL6, AC002128.2, NENFP3, PAIP1, RPL21P23, ERCC8, AC129807.1, REG1A, ENSG00000226440, ENSG00000260742, AL121672.3,
RN7SL50P, LINC00327, MLLT1, KRTAP9-10P, PLTP, CSAD, THAP11, IL21R, NXNL2, MIR17HG, ENSG00000247324, SAR1B, CHMP1A, PELI3, CDK11A, RFPL4AP5, KIF25, PHF20L1, NCAM1, SNHG21, RNU6-197P, COBLL1, PCLO, LRIG3-DT, SNORA30B,
ZNF57, PNRC1-DT, MAP3K11, SGK2, YARS2, RPL21P1, BCL2A1, MOB3A, ARMC9, PRR3, ARHGEF40, PSMA4, AL121985.1, DNAJC9-AS1, ZNF473-AS1, ENSG00000274606, RNU6-1306P, OVGP1, NUP214, USP48, MED24, ENSG00000064489, BIN3, AGTPBP1, CHAF1B,
UBE2L5, CXCR6, XPO6, GRPEL2, AC090692.1, TMEM201, PLLP, ENSG00000223458, SNHG5, TRIB3, LINC02722, DIO3OS, RNF112, ENSG00000255270, AC018861.2, ENSG00000241098, SLC16A2, ZMAT3, HBZ, MACIR, AHNAK, TRBV8-1, ELP6, IGSF11, ENSG00000254966,
HEXIM1, LDLRAD3, MRPS11, LINC00602, MESTIT1, TRAPPC2L, ENSG00000278041, GFOD3P, TBC1D23, HIBCH, CFAP119, AL133279.3, MRPL54, SLFN12L, MTND4P29, ENSG00000149557, ENSG00000228485, ENSG00000228507, AC078929.1, ENSG00000230313, TYW3, CRACR2B, MOGAT1, AC007529.1, TRAJ61,
RNU6-1106P, RPS4Y1P1, ARPC3, FYN, IGLC4, ENSG00000283619, ENSG00000231160, AC024267.6, JUND, FAM237A, BLOC1S2, PATZ1, LINC00612, DEAF1, ENSG00000252211, ENSG00000240435, TRAPPC10, ENSG00000207922, ZNF814, ENSG00000276302, ENSG00000254112, ODAM, KLHDC3, CYP3A5, ENSG00000267642,
BNC2, FAM151B-DT, CRYBG3, PLA2G6, GFRAL, AC090517.2, PHETA1, PGAP4, PRKAR1A, CD1E, NRL, CALHM5, RNU6-892P, RNU6ATAC15P, PUS1, MGST3, RCC1, NIPSNAP2, ENSG00000246323, AL080276.2, GEN1, ENSG00000251455, RPL35AP22, FSD1L, RAET1E,
ENSG00000219487, ALMS1, CCDC192, ENSG00000228283, SLC9C2, RAB12, SDAD1, LRRC37A6P, POLR2J4, PECR, IFNL4P1, MACF1, RNU6-1101P, CWF19L1, ATIC, AC087439.1, ZNF580, AP000757.2, H2BC11, PLXDC1, AC097641.2, RN7SKP11, NFAM1, APEX2, DKFZP434A062,
MYOT, KCTD8, SEMA7A, CCDC28A, TRMT5, CEBPG, MIR5687, TRNP1, ST8SIA1, FAM131B-AS2, ENSG00000261472, TMEM217, SLC16A12, ENSG00000259709, ENSG00000216519, ASIC4, GYPA, LOC105379109, AC013546.1, B4GALT4, SLC9A3, FRS2, ENSG00000263370, MPC2, STRIP1,
ETV7, MRPL9, AP3B2, AP000692.2, SLC2A1-DT, ENSG00000280367, ENSG00000279721, IGKV2D-30, SPN, ENSG00000236200, TXNRD2, ENSG00000224806, PRKAG2, AL031716.1, AC069120.1, HDX, LINC00879, TBC1D17, MPHOSPH6, ENSG00000251450, SLC41A2, MACC1, ENSG00000237154, ENSG00000279581, AC005021.1,
EXTL3, CUTALP, ASPH, AKAP11, AC092336.1, SNORA32, ENSG00000280155, ENSG00000259350, NPY2R, AC012409.4, RACK1P3, MRPL38, ZBTB20-AS1, LINC02476, AL353708.1, TRAM2, NUP85, ENSG00000139323, AC091078.2, LOC107986822, SPDYA, ENSG00000226261, AC022034.3, VARS1, RNU6-397P,
UBAC2-AS1, TNFSF13B, RN7SL472P, BCL2L1, RPS23P1, LINC00857, GSS, PSMB9, MED30, EDN2, AP001189.5, CBX6, LINC01447, CAPN2, ENSG00000237126, ENSG00000280121, TRMT61A, NECTIN1-AS1, ENSG00000220884, CPXM1, TRAPPC2, MIR3154, SLC38A9, FBXO25, ENSG00000255439,
PSD3-AS1, CCT5, ENSG00000279742, S100B, CFAP68, AL139383.1, NLRP14, NBN, KRT25, CRYZ, NUP54, RPL15P11, ENSG00000182722, ENSG00000247311, CMTM6, ENSG00000267383, SERTM2, SPAG1, INTS12, AP006621.1, CGN, QTGAL, ENSG00000274500, AC092159.3, SERF2,
OR9A4, AL023284.4, MZT2B, EDN3, RPL10P7, OGN, NDUFAF4, CYP27B1, AC007637.1, HMGB1P35, AP000821.1, AXDND1, ENSG00000260944, ENSG00000245910, EPM2AIP1, ZC3H13, NUP93, LINC01250, LINC01989, PAH, RN7SL55P, MIR219A1, AC007100.1, FUZ, COMMD4,
SAP30BP, MIR7854, GNA12, XAB2, CDKN2A, ERLIN1, AC133634.1, LOC101927414, FABP5P3, ENSG00000273512, AC005224.1, SUPT4H1, MIR762, MIR7849, NAPG, TMEM202, LRATD2, IL12A, TNR, VIPR1, NCCRP1, WHSC1L2P, ENSG00000279789, DNAJC2, INPP4B,
PIM1, NDUFA8P1, GRIN3A, ENSG00000235137, AC009720.1, ACSL3, ENSG00000249212, PRDX2, RN7SL784P, ENSG00000223528, RASAL2-AS1, SMU1, ENSG00000229625, ETS2, NR3C1, SLC6A19, IKBKE, ENSG00000176243, CCR9, ENSG00000226750, AC012306.2, PDZK1, LIG3, AL590666.3, KCNG1,
ENSG00000256030, ITGB3, H2BC3, RIMS3, GLTC1, ENSG00000270427, SNORD116-3, ADAM33, ALG1L5P, KIF27, AL139420.2, KRT78, CLSTN3, ENSG00000249590, USP34, PPWD1, ANKRD11-AS2, ENSG00000247199, SLC25A39P2, LNCMB2, ZHX1, A3GALT2, RPL27A, ENSG00000229816, MRO,
MIR1269B, TRIO, ENSG00000267153, TAF9, CCND1, AL138767.2, EMC4, PIGN, COX11, CALCOCO1, SAMD15, SPRYD4, DPYSL2, U95743.1, SELENOI, APOL2, AC254629.1, XPNPEP2, AC009269.3, PELO-AS1, ENSG00000237659, SECISBP2, IPO4, WDR47, ENSG00000279223,
ZKSCAN8, TSC1, ISY1, TRIP12, ENSG00000159712, TNFSF12-TNFSF13, DEPDC7, PPT2, ENTPD1-AS1, SLC4A8, RPS2P13, PYHIN1, FOXP4, RPLP0, ZNF528-AS1, ENSG00000226040, SNORD60, RNASET2, PAX5, MIR3180-5, TREML1, SEC61B, ASAH1, RN7SL666P, LINC01664,
RPL31P15, TNNC2, SNORA41B, GPRASP3, TPPP3, ENSG00000280375, TDRKH, ENSG00000261017, CRB3, SERHL, CD4, GSTM4, ELAVL2, PARVB, ENSG00000266296, MKNK1, CUX1, SPECC1L-ADORA2A, AVIL, EIF1AX, ENSG00000271399, MIR3143, AL596244.1, INTS9, ENSG00000226580,
IFFO1, AL592071.1, AJUBA, AC027575.2, AL513327.1, DIP2B, SLC16A13, TRIM36, ENSG00000225808, RNU6-115P, ZNF33A, METTL6, ENSG00000261487, AC104695.4, FUCA1, FITM2, RAB6B, ENSG00000270344, ENSG00000226098, RGS6, MIR365A, HSP90AB1, AC007384.1, TASOR2, LRRC63,
RPL12, TMEM232, ENSG00000271018, LOC124900375, SRRM2-AS1, ENSG00000234690, STEAP1B-AS1, SLC18B1, NLRP12, GPALPP1, KRT72, BCDIN3D, PTGES3L, LRRIQ1, KIAA2013, TMEM182, ABCA10, RNU6-1284P, MARF1, FAM117B, ENSG00000267319, ENSG00000232185, TARS1, LAMTOR5, SYNPR,
ENSG00000258311, ENSG00000255286, TRAFD1, RASGEF1B, CHST8, ACVR1, ENSG00000272525, HCST, ARHGAP20, FCRL1, AL513323.1, STARD4, AL365295.1, AC018926.2, LOC124903931, AC093766.1, PALS2, CLPX, PSMC1P11, RIC1, FIG4, ENSG00000235369, LOC101926956, ENSG00000238251, AL139120.1,
AC099508.1, TSPAN11, ENSG00000213025, STAT3, ARID1A, ILF3-DT, LAG3, AC073314.1, AL035701.1, ITM2A, EMC8, PDIA3, PPP4R2, ENSG00000279019, QTRT1, GPBAR1, S100PBP, ENSG00000229385, DNAAF3-AS1, LIPH, CHMP4B, JAGN1, AC099063.1, RNU7-129P, ENSG00000267581,
SNORD95, GNAS, MIR425, ZCCHC2, CCNI2, ENSG00000233263, MORN4, ALYREF, FEV, UXT, AC244250.1, GREB1L, FAM114A1, RALGPS1, PYGO1, ENSG00000224040, ENSG00000243491, LSG1, ENSG00000267827, ACSM3, ENSG00000249773, ENSG00000283663, SRGAP1, ENSG00000267764, C11orf98,
ALDH18A1, ACTR3, ENSG00000259577, YWHAZ, MSANTD2, ENSG00000256704, TCP11X3P, ITGA7, SLC8B1, CADM3, FGFRL1, RNU6-1280P, KCNT2, EXOSC8, ENSG00000278977, AP002893.1, DDX19B, UBXN2B, MTRES1P1, PPP2R5E, LINC01192, ENSG00000261725, TMEM151A, LINC02620, OSBPL5,
RPS4XP16, TTC13, SYP-AS1, NUBPL, ENSG00000279160, ZNF746, GPAA1, TRBJ2-7, ENSG00000280429, KDM3B, UQCRC2, KICS2, TWSG1-DT, BRSK1, LPAR5, LOC112268410, MYO5B, JAKMIP2-AS1, AQP11, PCGF5, MAP2K6, ZNF816, LOC102723670, C4BPB, AC006449.6,
SLC2A1, ENSG00000265303, CCDC92, MYO7B, ENSG00000219453, CALML5, EEF1A1P36, NELFA, KCNK15, KRT18P14, CYP1B1-AS1, DNMT3A, GTF2H3, TRIM32, HTT, ENSG00000246283, LINC00158, NRP2, LRP1-AS, TXNDC9, ENSG00000187481, ATP10B, CCNI, EBNA1BP2, ENSG00000226683,
FBXO2, CLDN16, GDF3, TMC5-AS1, ENSG00000267733, ACKR5, LOC105371824, AL078604.2, ZNF573, CRTAC1, MRPS31P5, CFAP36, LPCAT2, ENSG00000226604, SLC25A17, ARID5A, ENSG00000206145, LYPLAL1, UROS, ENSG00000225216, CFAP43, WDR41, AC026991.1, MRFAP1, STXBP6,
MAGI1, SAMD8, H2BC5, CTSL, CYB5R3, COXFA4, ENSG00000273154, ERN2, ENSG00000213735, AC040904.1, LTC4S, BST1, TBXAS1, MTND1P15, ENSG00000254687, LOC196469, LOC101929488, C10orf55, SP8, NTN3, RNU6-859P, ZNF8-DT, TMEM132A, CHCHD10, KIF20A,
CPQ, MIR122HG, ENSG00000280305, DPM2, KRTAP5-6, GBA1LP, MIR7974, MIR3686, ABHD12, MRPS27, LINC01435, ENSG00000271857, ENSG00000256100, UBFD1, TBL1Y, AC010768.2, ISOC2, CSF1R, LOC124900446, CLEC4E, LOC100506405, MMP10, CLPSL2, ENSG00000226515, ITK,
PLPP5, ENTPD5, ENSG00000214132, SI, HLX-AS1, ENSG00000247049, STX11, TTLL11, MYOZ2, TAF5LP1, ZNF148, AC025442.1, FIP1L1, ENSG00000244560, ZNF850-DT, LINC02642, GLIPR1L1, RSPO3, R3HDML, ENSG00000272524, APOC2, LINC01825, ENSG00000254941, TLR9, INKA2,
RTN4RL2, AP001180.2, ENSG00000224311, ENSG00000242687, TRAK1, RHBDF1, AC103740.2, ZBTB47, ENSG00000228667, AL512380.2, AC026495.1, PSMC3IP, ADAMTS2, TK2, ZC3H10, LINC02898, SLC41A3-AS1, CEP20, ENSG00000249050, CREB3L2-AS1, BTBD17, NDUFB10, RNU6-469P, LMBRD2, CROCC,
SPAG4, CREB5, ENSG00000255471, ITSN2, PGBD5, COX4I1, NFYA, ENSG00000272969, AL355922.4, WEE1, RSRC2, TRPV3, MIR3661, RPL26P5, SFTPA1, TMEM169, ENSG00000273782, TBC1D10C, GDA, GPATCH8, FPR3, AL358072.1, CSRNP1, ACTR3C, CHGB,
CNN3, SLC25A28, HDAC9, P2RY1, CCDC34, H2BC21, ATP5PO, ENSG00000253395, ENSG00000277269, RAB38, ENSG00000236807, GVINP1, ENSG00000258301, ABI1, DCTN4, PANX1, LOC100420053, ENSG00000257407, UTP18, ARHGEF17-AS1, ENSG00000196741, ZC3H11D, RRBP1, RBMXL1, IFT81,
MSI1, AL731571.1, ENSG00000283179, AC083843.2, ZFYVE9, RIGI, LGALSL, RN7SL390P, AP002439.1, RNU6-647P, LINC02056, WDR91, SFXN2, ENSG00000229559, ISG20L2, TTC22, PRSS48, BOLA1, DNAJC8, KAT14, AL135818.2, BANF2, NCOA7-AS1, AL662844.4, RPS13,
KCNIP2-AS1, TSPO2, TBX15, PIGV, GIMAP2, RNU4-75P, ENSG00000268266, SLC25A32, HLA-DPA1, ENSG00000232646, ACSF3, CFAP221, ZNF134, MIR6737, VPS16, FAHD1, SIX6, LPXN, RNF26, LINC02684, TGS1, SLC9A6, S100A12, CECR3, RN7SL689P,
ZBTB21, NEGR1-IT1, HMGN3, ENSG00000257097, BNIP3P47, FARSB, ZNF587, PPP2R5CP, AC099753.1, NBEAL2, MAPT, AC008735.4, ENSG00000234044, ENSG00000270975, FRA10AC1, ENSG00000233264, ENSG00000270200, SAAL1, ENSG00000254027, ENSG00000228506, KRIT1, MPV17L, DDX11, GIN1, AHR,
KRTDAP, ENSG00000234477, LINC00656, SPACA9, CASTOR3P, ENSG00000217408, ZNF226, ENSG00000251148, FSCN3, ENSG00000206417, SFXN3, ENSG00000279396, AL031283.3, TMEM160, AMACR, ENSG00000225511, ENSG00000258677, PATE3, EXOC3L4, ENSG00000279725, STX3, KLRK1-AS1, LOC100421513, UBA2, SLC4A2,
PRDX6, MIR9-3HG, MFSD8, MTCO1P46, ZFHX3-AS1, LCMT2, TIMCC, ZNF818P, ADAM11, ENSG00000240121, IGFBP2, MEF2C, GTF2H1, CSHL1, PALD1, TARDBP, ITGB2-AS1, IAH1, TOMM22, KIF18B, RNU6-48P, ENSG00000262651, AC131971.1, LINC01003, SLA,
SYT1, TSPAN31, AP004609.3, CDC42BPG, ENSG00000261611, MEI1, LINC02541, LOC124900240, RNU4-71P, CDC23, PRR14L, RPL21P24, ENSG00000249494, ANKRD13D, MAK16, CARS1, DLX6, NUP88, HOXD11, ENSG00000239453, PRKCQ, ENSG00000264404, AC023509.3, FOXI2, ENSG00000258924,
HCG27, SIAH1, TRIM8, LRRC61, SLC13A3, AC245014.3, ATP5PB, GIPR, ZRSR2, AC066612.2, RAB3IP-DT, AL132712.1, AC245052.1, RN7SL487P, KDM4A, DCLK2, HLA-DMB, ENSG00000226133, FXYD6-AS1, ENSG00000227625, MRPL22P1, AL596087.3, ARHGAP11A, LOC105377134, NPEPPS,
MIR4477A, BBS5, PIGP, ENSG00000280265, C2orf68, AC011468.5, MCTP2, ENSG00000279119, MIR451B, CLEC14A, FAM178B, ENSG00000253186, STXBP1, GRAMD1B, PPP1CC, ENSG00000256803, NHEJ1, ENSG00000176007, NELFB, RPL13AP27, ENSG00000263934, AC004918.4, SRF, FCGR2A, SNORA74D,
SCN8A, FERMT2, PRX, MTCO1P5, MRPL49, MIR3663, AP000879.2, CDC42, AC007298.1, ACAP3, MBTPS1, MORF4L1, RRN3P4, AC022098.4, UPF2, SLC41A3, BRD3OS, MCUB, VPS52, CTDSPL, ZFAND6, CYP26C1, MED14, ENSG00000220725, RPS2P4,
AL161668.2, PIK3R2, UBE4B, AP003419.3, ENSG00000235454, MTA3, NSUN7, BNIP3P45, GRIA1, AC010735.2, CKB, MCCC2, PGS1, TMED8, MARVELD2, TKT, TRBV7-2, OPCML, PRSS2, NAF1, AC008655.2, H4C13, SLC38A11, ENSG00000279409, KIF21B,
KRABD5, WDR11, NECAB2, ENTPD3-AS1, ENSG00000227660, FKBP10, CBX3, RNU6-278P, CFAP99, DYNLT2B, KCNK18, ENSG00000230980, XPC, PRM3, ENSG00000237001, MFAP4, DSTYK, APLNR, AC090360.1, EPS8, MIR3124, KCNJ11, ATRN, P2RX1, HELLS,
RAB3GAP2, ANK3, HOXD10, MAPK3, MUC12-AS1, ENSG00000243243, AP005262.2, ENSG00000267147, ENSG00000264443, LINC01082, AL929472.3, TMEM225B, PITRM1-AS1, SEL1L, RPL9, AC004528.2, PLCE1-AS2, MIR4322, CFAP157, ENSG00000268660, MYCN, CERKL, ENSG00000250156, TCTN2, LOC100420879,
MRPS5, SLC25A4, OPN1SW, SIK2, SMG1, PEX5L-AS2, TCAM1P, ENSG00000249189, MIR4470, STK11, TGM3, ENSG00000234159, BLZF1, RNU6-47P, CASP7, LINC01845, NUP210, ENSG00000283228, FGD5, NAA35, ERGIC3, ENSG00000255518, LINC01460, TBL1X, PXDN,
KRT8P37, DISC1, ATP7B, PHKG2, RNU6ATAC31P, CCR6, TPD52L2, GYG1, EXOG, ENSG00000264066, CARD9, PHACTR2, PYGB, AL161937.1, VASH1, DALRD3, TNFAIP3, GFM1, MYO1E, ENSG00000215296, AC006538.1, ENSG00000249881, PICART1, ENSG00000228952, PREP,
PTS, LITAF, NDUFAF2, AL136368.1, PHKG1, ZNF507, ANKRD17, ENSG00000229546, ATP1B2, AC007950.2, NCAPD3, PPP2CA, ZNF792, LAPTM4B, VTI1B, CARF, FIBP, METTL9, ENSG00000280167, RAB30, LINC01978, RN7SL371P, GXYLT2, ITPKC, TARS3,
ZBTB3, LINC00861, NR2C1, ARPC4, ENSG00000279513, GUCY2C, GATAD2A, LOC124906209, MPZL1, ENSG00000230434, AL358790.1, LINC02945, MIR380, CASC2, TBL1XR1, AL590385.1, ENSG00000232722, NLGN3, IGHV3-64D, ENSG00000213740, AL008729.2, ZNF365, CALB2, TARID, RNU6-8,
CD300A, BBS4, DTX4, LINC01144, C6orf62, AC091057.4, SULT1D1P, CAMKMT, RNU6-565P, DDHD1, UBE2E2, TRPC1, RB1CC1, RFC4, STX10, CENPK, ENSG00000217241, BCL7A, XKR6, APBB1, CXCL1, TRDD3, PGAM5, MIR3678, ENSG00000271888,
EFHC2, ZNF331, ENSG00000275468, PCID2, ENSG00000251118, STAMBP, TRBJ2-1, PIGX, ARFGAP3, ZACN, POU2F1, ANAPC7, LGI4, LIN54, RNU6-71P, LOC107984322, RN7SL311P, ENSG00000235911, SOBP, MIR4253, TEX38, COL17A1, AL136982.7, ENSG00000259409, MLEC,
AC127521.1, ENSG00000237118, PPP1R12B, LOC105371508, ENSG00000229754, MTCO3P12, FAM86MP, ENSG00000236911, HCG18, AC090948.2, ENSG00000233509, ENSG00000278822, SLC35D3, AC025370.1, AL356055.1, JAKMIP1, ENSG00000240454, ZNF669, LARP7, SAT2, ITGB7, SERPINB8, ENSG00000235848, AL590302.1, ENSG00000266288,
ENSG00000235888, AP1B1, GRID1, ARHGEF12, ENSG00000266575, LOC100533677, AP001160.3, SELENOT, TPRX1, MYCBP, RNF24, AL590787.1, ADM5, ENSG00000227028, ZNF501, KCNQ2, SLC35E2B, EMSY-DT, BBS12, RAB24, RARB, ENSG00000237227, LINC02609, CTF1, ENSG00000229999,
AL359710.1, ENSG00000238049, MED29, LOC101927588, RAB43, MYO16, SYT16, CPLX2, TMEM94, SLC12A1, UTS2, HPX, FRMPD1, TRUB2, ADARB2-AS1, MEX3A, SLC3A2, KLF2-DT, C10orf95-AS1, PET117, L3MBTL3, TSPAN4, AC078850.2, TSSK6, ZNF837,
SNHG12, RCC1L, COX6CP5, CNTFR-AS1, ARHGAP21, ENSG00000254308, C2orf80, CCNH, ENSG00000260209, ENSG00000225920, OR8B12, CSTP2, TNFRSF9, SHPRH, ENSG00000229988, VAMP1, ADAMTSL4, CD101-AS1, LINC01029, ENSG00000283084, ENSG00000253374, CD58, INTS3, ENSG00000228288, SMIM12,
ENSG00000269514, ENSG00000279069, AC007405.3, ENSG00000258826, RCC2, NUP188, FTX, ALKBH3, ENSG00000280129, ATP5PFP4, NDST3, LGR4, OR2B4P, F11, DKK1, MAU2, AL158147.1, RPS4XP4, MIR3928, PRKD1, MIR223HG, CPOX, WFDC21P, AL442638.1, ENSG00000229052,
AC092747.1, LINC02189, RNU1-108P, EFCAB12, ESCO1, ZNF225-AS1, GPAT3, IDH3A, ENSG00000254183, DSTN, AL110292.1, PACRGL, EDIL3, METTL8, ENSG00000265342, LIMK2, HSPA14, ENSG00000257376, CNGB3, CCNG2, MRPL45, PLCB4, JPT1, HMSD, WDR76,
ENSG00000280359, DEUP1, BLTP3B-DT, DRD3, KLK1, ENSG00000229140, FAM81A, RNU5F-7P, ENSG00000226466, OST4, ENSG00000255530, AL360181.1, OR10AF1P, SLC60A1, NOL4L, ENSG00000225938, AC017116.1, SNORD28, SAMD4B, CRELD1, SH3BGRL, ANKZF1, SMAD1-AS2, DAPK2, ANGPT1,
DDI1, AC113361.1, LOC105369728, ENSG00000187999, ZNF625, ENSG00000271180, ENSG00000266283, ATP8B1-AS1, ZNF287, DDX20, RNU6-828P, USP6NL, PTPA, TRPC4AP, NEDD4L, AC013549.4, AL121895.2, CCNA2, NUDT16L2P, UCP2, NISCH, HPSE, SNX14, ENSG00000230658, PRKCD,
TMEM176B, ENSG00000182057, PREX1, RN7SL144P, RGL3, CREBBP, EIF4G2, ENSG00000279450, ENSG00000280035, RYK, NARF-AS2, C17orf67, ENSG00000236261, STAT4, CHID1, IL32, FTLP13, FAM229B, AL138895.1, MPZL3, RNU2-55P, LINC01425, MOGAT2, ENSG00000267618, ENSG00000254010,
ZDHHC1, AL513314.1, LINC01935, ENSG00000241592, ENSG00000249014, SEPTIN5, SLBP, SPRING1, CIBAR1-DT, SEPTIN4, PRKCSH, ENSG00000255875, ENSG00000254406, RSPH14, NLGN4X, AC004584.1, HDAC11, SSTR5, EIF3I, ELOVL3, BCO2, DHX58, MCL1, ENSG00000270874, THOC7,
AC026356.1, CEPT1, ENSG00000257951, IGLJ4, SLC25A10, MIR7973-2, GUSBP1, SCN5A, ENSG00000271991, AL606970.1, RSPH6A, ST6GALNAC6-1, LOC101929494, ZNF213-AS1, ABCA9, TDP1, LYVE1, NOVA1, CX3CR1, LINC02356, IL18R1, AP2A2, PSMD1, ENSG00000279341, SOX9-AS1,
ENSG00000213488, SLC7A4, PSD, ATF7IP, CDC27, STAC3, ARMCX2, MAP3K6, RNU6-849P, ENSG00000262962, THOC2, AC040936.1, TRAF1, CORO7, AGK-DT, ZNF367, AC004241.4, PCDH19, RGS9, ZBTB22, ENSG00000237380, ENSG00000230310, ENSG00000230294, PDK3, ENSG00000256966,
SOX2-OT, S1PR5, ENO2, MIR346, PLD2, BRD3, COLEC11, LINC03053, AL161421.1, LINC02029, ENSG00000244295, AL353771.1, GADD45A, FARS2-AS1, AC012213.2, LOC105372705, ZFHX4-AS1, ACAD8, ENSG00000283445, AK5, ENSG00000229782, MAN2A2, NACA, SGK3, RNU4-1,
PLGRKT, NEU3, RPS2P20, ADCY6, TSTD2, ENSG00000234016, KIF7, MIR4526, H3P34, ENSG00000233818, NEURL4, ENSG00000238132, AC114956.1, RETNLB, PRSS23, PTCD1, BAG6, SNORA10, ENSG00000253560, PRRT4, SMYD3-AS1, GDI2, AC005262.2, NR4A1, AL139246.4,
ZNF407-AS1, LOC107986448, RPS18P5, TACC2, FLJ38576, AC007656.2, ENSG00000237054, BCAM, KARS1P2, AC096992.2, ENSG00000253630, HIF1A, CLTC, DNHD1, MIR298, SNX21, CYB5R5, ENSG00000280890, EPHA5-AS1, SNHG17, ELMOD2, AC244035.2, ENSG00000231613, GLMN, PCSK4,
ENSG00000260007, RNU6-680P, IGKV1-8, RAB14, LGALS7, CCNQ, EPHB2, PPFIBP1, HNRNPCL1, ENSG00000271335, RASSF8, ZNF473, EPHB3, NR2F2, DTHD1, KCNIP3, LINC01307, POLD3, ENSG00000267001, ALDH3B1, TAPBP, GPR3, EIF4E2P1, GTF2B, CDKN1A,
PELP1-DT, SLC35D2, TM9SF1, AC022509.4, RPL23AP79, SIRT1, INTS6, GTF2IP12, FAAP24, RCE1, HSPBAP1, ANO10, AC105105.1, ABCA17P, RANBP2, SMARCA4, SCARNA9, ALDH1A3, ANP32D, MUTYH, RC3H1-DT, LGR4-AS1, ENSG00000266824, RIC3-DT, EMC9,
RRN3, AC063944.3, IQCK-AS1, CSPP1, AC103726.2, CADM2, NBPF26, NAT14, AC018904.2, ENSG00000260493, COX7BP4, RIMOC1, ENSG00000229400, TNFRSF10A-DT, WFDC2, RASSF6, TCF7L2, ENSG00000256237, ZNF135, CDT1, RPS29P6, FOXK1, ALDH4A1, PSME1, HHATL,
UCK1, ENHO, AL049796.1, COPS7A, TSHR, SCN3B, ENSG00000275871, OTOGL, ELMO3, AC112693.3, IPPK, LINC02983, RAPGEF1, ENSG00000225297, CAPS, LIN28B, RBM22, RB1-DT, RNU6-839P, ENSG00000267648, PAQR9-AS1, CCNC, MED9, NTM-AS2, ACVR2B,
GPR27, ARHGDIB, TANC2, THADA, HOXB-AS4, PNISR, RRP15, AC017015.2, SHD, MIR942, COL10A1, YWHAH, DNAJC30, PPP3CB, TRABD, SAFB, LOC102723834, ILF2, TCAF1, POFUT2, NCMAP, RPL17P20, HSP90B1, NIFK, TIRAP-AS1,
ENAH, USO1, ENSG00000260778, MARCHF9, HCFC1-AS1, GOLT1A, ENSG00000264668, SCAP, RBM38, CIDEC, OR10Y1P, MGP, MAP3K9-DT, KNL1, HYDIN, ENSG00000233713, NEK6, COX6A1P7, AC007029.1, RNU1-1, RN7SKP261, ABCF2, MMP14, SNRNP200, ENSG00000259357,
AL133230.1, ENSG00000235354, NDST1, ARFGEF1-DT, ENSG00000255146, RNGTT, KLHDC2, AC006111.1, ZG16, SOX21, ENSG00000258531, LST1, ARFGEF1, ASF1A, LHFPL1, IFITM5, CTU1, RPL37AP3, PTH2R, AC018450.1, ZNF91, GPR68, MARCHF7, LINC00933, XPNPEP3,
PPIF, ZNF652, BNIP3P11, CRIPTO, OTULIN-DT, STAR, C1RL-AS1, TEK, ENSG00000220804, ENSG00000196656, RN7SL357P, LOC105375614, BRDT, CHRM3, RNVU1-32, UBE2Q1, RANBP1, CRIP1P3, C19orf47, ENSG00000283269, HSPBAP1P1, NPM1, PYGM, COX6A1, RASA2-IT1,
ENSG00000263585, VPS13C, ADNP2, ARNT, EMILIN2, SLC17A7, AC007998.4, RTN4R, HERC2P9, GSTCD, MICAL3, LINC01684, ENSG00000181135, OR51B5, ENSG00000225347, STOML1, BRAP, HOXA2, RNU6-220P, ENSG00000258186, CCDC17, UNC13A, ENSG00000228323, MKS1, NOTCH4,
CRTC2, BRPF1, GHRHR, CENPO, PHLDA3, MGC12916, GREB1L-DT, DEFB127, FAM24B, MFSD11, RHOJ, ENSG00000258071, ENSG00000232090, GPN3, GRM1, MAP3K2, ENSG00000229155, MAP3K7, C1QTNF2, OSTCP2, CDK13, SNORD17, ENSG00000269941, PTPRH, KANK1,
LOC107986277, ENSG00000250202, INHBB, AC118754.2, TRAF7, SNORA3B, CFAP263, ZNF420, GTSE1-DT, LOC110467522, RITA1, DLC1, COX6CP7, PSEN1, NDUFB6, ZFP36, SVIP, SLC25A24, KIF2A, AL031651.2, ENSG00000259348, SNORD10, ENSG00000267475, ANKRD6, AC108868.1,
AC077690.1, ENSG00000252410, ENSG00000226057, KRT77, ENSG00000228292, CFAP58, FOXO1B, CETN3, LMOD3, OR5M6P, PDK1, ENSG00000259370, CCL5, ENSG00000270982, DAP, ENSG00000235382, ZDHHC18, RPL23AP69, ENSG00000250282, RN7SL778P, MAGOHB, WDR11-DT, PRRT2, SLC26A1, MIR31HG,
FAM168A, MND1, THNSL1, AC110792.3, SDS, LMAN1, LINC02284, SZRD1, RBPJL, PTPN1, LINC02433, LOC105375875, C1D, ROCK1P1, ENSG00000283451, LOC101928557, AC007601.2, RPL14P4, NOCT, ENSG00000218428, ENSG00000255347, MRPS28, LAMTOR5-AS1, HVCN1, FAXC,
MZB1, C1orf167, CDK2AP2, SNX29, LINC00635, ENSG00000233908, TMEM127, CTRC, HOXC-AS1, HBEGF, SPC24, MAP4K1-AS1, PIF1, ENSG00000244619, FJX1, PDIA2, SAMD9L, AC087280.2, KIF16B, LOC124904522, PPT2-EGFL8, ENSG00000183514, ENSG00000250644, GLUD1, DCAF17,
TIAM1, CISH, SMIM30, ENSG00000233851, ENSG00000253563, ENSG00000269859, ENSG00000275419, ENSG00000259635, EOLA2-DT, APBB1IP, DDX27, KCTD21-AS1, AMER1, CHD1, ISLR2-AS1, ZNF140, ENSG00000253204, ZSCAN21, AL049651.2, ENSG00000234931, MEF2D, ENSG00000267002, PAQR5, CELF4, IGHV4-61,
TNNT1, NRIP3-DT, CGNL1, WDCP, VSTM2A, UGGT2, SERPINE1, CDC7, RNU5F-3P, MIR151A, ENSG00000231188, ROSSALIND, AC117386.2, SOWAHB, ZNF385B, PIK3CD-AS1, GALNT17, LOC100421622, SPOP, ENSG00000231588, EHBP1, SMOX, PPM1B, RAD9B, TSPYL4,
AC025521.1, MVP, CDKN2B, ENSG00000248528, RPL35AP15, ENSG00000257818, ENSG00000255432, AL133215.3, ENSG00000144455, MIR4519, DAPK1-IT1, MIR4783, AKR1D1, C1orf141, ENSG00000245385, LINC01010, SPATA17, IGLV6-57, OR51R1P, SH3RF2, SCP2, FTH1, GAPVD1, RN7SL726P, ARL5A,
SERPINE2, RIMS1, LINC00467, TRIM56, HPSE2, LOC100420647, HSF1, XRCC2, GPC6, CTSG, ENSG00000231909, ENSG00000233268, AC006058.3, SEMA5B, ENSG00000272822, CIT, GPR83, STEAP2-AS1, TPM3, REXO2, SLC12A9, MIR6801, RPL21P93, ENSG00000159216, HLA-DRB5,
ENSG00000266673, LAMP3, RYR1, SIL1, RAB4A, SLC19A1, PRCD, SPTLC2, SLC7A5P1, ENSG00000270347, TSC22D3, SELENOTP2, ENSG00000277670, H2AC11, ZBTB49, LOC100130268, UBA6, ICMT-DT, NALCN, RAB11A, RPL23AP43, OCM, ENSG00000250966, OR4A19P, AC012254.1,
TOE1, ENSG00000279665, A1BG, SLC25A29, MIR5695, PPM1A, ENSG00000274864, PRPF19, CABP5, MIR1915HG, DUSP3, PIK3R5, XYLT1, ARG1, MIR548T, PCNX2, AC104823.1, CMAHP, ENSG00000266101, MED18, VDAC1, PNCK, AL162726.1, HERPUD1, RNF139-DT,
AC016876.3, PPP1R3D, MRE11, LINC01354, SLC30A6, TRIP13, GPKOW, ENSG00000258184, ZNF577, RN7SL670P, SAT1, IMPACT, AF123462.1, RERE, AP001063.1, NBPF3, AC144836.1, USP50, HAGLR, RCAN2-DT, ESR2, LLPH, RAP2C, MAPK8, RNU6-307P,
AC010536.2, MRPL33, HEPH, NRXN2, MTMR2, VAMP5, ADGRB2, PRPH2, ENSG00000251535, RNFT2, SLIT3, TTC6, LINC02111, EFNA3, RNU6-1095P, GNL3L, ENSG00000213866, ENSG00000238058, ENSG00000233038, ENSG00000282996, MT-RNR2, CCDC15, ENSG00000257649, S1PR2, C1orf185,
TCP1, SEPTIN10, IFNGR2, ENSG00000249096, ENSG00000253603, BAIAP3, ENSG00000223815, ENSG00000229182, AC125494.3, AL512347.1, ENSG00000253111, RN7SL328P, AC015936.2, ENSG00000261459, FRK, SNORA66, AC015849.2, ENSG00000279346, ENSG00000234142, HBS1L, FSCN1, MIER3, RNA5SP436, NAB1P1, IDI1,
TMEM98, MARCHF10-DT, UGDH, SYCP2L, CDC26, ENSG00000176124, IRAK1, NOS1, ENSG00000242640, ENSG00000276535, DGKA, ENSG00000279431, EEF1D, EVA1A-AS, EIF4A2, MIR615, AL162400.2, RBM10, CASS4, HNRNPA1P49, LINC02153, MIR1207, LINC00540, ENSG00000229582, ENSG00000199691,
FBXO21, ENSG00000256566, PBX4, AC079349.1, ZNF780A, PNMA1, GOT1-DT, SP100, DLX1, LINC01565, PSMB10, CZIB, MIR623, LOC124904963, ROS1, AC040934.1, AC018730.1, FASLG, NUP62CL, STAG2, GPR166P, FAM181B, C12orf42, RN7SL760P, ZFYVE19,
ENSG00000279397, GON7, LMNB2, AC233992.3, NHP2, SYMPK, AC084809.1, AC005920.2, AL592146.1, KRT42P, ENSG00000158747, CD3E, SORBS2-AS1, PPRC1, MORC2-AS1, KBTBD3, RAMP2-AS1, PCSK5, PDCD2L, SCYL1, MIR4258, ARL5AP3, LOC100421116, CDC42EP4, ENSG00000279613,
SMCR2, LINC01703, SDHD, LINC02733, RETREG1, CD200R1, MRGPRE, PTGES3, PTP4A1, ENSG00000253670, IQSEC1, APAF1, LAMP1, TATDN3, CHMP3, LOC101928450, FAM241B, LOC100132172, SPPL2A, PITPNM2, ENSG00000259580, ENSG00000282827, SNAI1, AC011479.3, ENSG00000279281,
COX6B1, FOXR1, ENSG00000237892, CEP19, ENSG00000256482, VPS13D, EIPR1, NSD2, PITX3, GGA3, IGHD3-10, LRP12, PTGS2, PGAP3, CLDN14-AS1, TCEA1, LRRC37A3, BHLHE40, CELSR2, CLDND2, MGAM, ENSG00000250654, ZNF45, LHX1-DT, TMEM41A,
SEC23B, H1-3, EFEMP2, NDUFA12, H2AC25, PDPR, TRBJ2-2P, DCBLD2, NSMAF, BTK, PDGFC, PSMA8, ENSG00000235816, ZNF606, TNFRSF10D, BNIP3P8, AL354813.1, DIXDC1, PIGC, ZNF460, SENP7, ITGB1BP1, CBL, ZFP91, RNA5SP530,
RPS9, RTRAF, USH1G, AL844908.2, RIMKLA, BUD13-DT, PPP1R3C, AL590068.1, TTC23L-AS1, ENSG00000279977, MIR4531, CRLF1, RPS5, AC243585.1, VN1R76P, ENSG00000172912, NEK2-DT, ENSG00000282278, PCDHAC1, IGHJ3P, ZNF790, AL357033.3, LRRC8B, ADSL, ENSG00000238063,
METTL2B, ZMYM4, ENSG00000212978, LINC02149, TMEM74, ENSG00000280362, ENSG00000238150, ZFP3-DT, SNRPF, STAG3L4, GAS1RR, ZNF835, ENSG00000228966, MED1, GPR18, AC012676.3, DPCD, ECE1, TTC17, LDHAL6A, LINC01204, BPIFA1, AC009118.2, ENSG00000260641, AC104961.1,
RPL21P48, ALKBH5, ENSG00000254433, DOCK2, CSK, ENSG00000228159, ENSG00000224162, MIR191, ENSG00000228816, ENSG00000223586, MRPL51, SSTR1, ZNF341-AS1, ENSG00000248693, TNRC6B, CIAO2B, LOC105376060, NOC3L, ZNF497, ENSG00000251108, XXYLT1, POMC, PRKD3-DT, FABP5P5, LSM10
